M.vlpaa
Caenorhabditis elegans, WormBase anatomy annotations

post-embryonic cell of pedigree M.vlpaa

Identifier: WBbt:0007184
Parent terms: is a post-embryonic cell

Genes expressed here (2):
- lin-12 (lin-12/Notch intracellular domain): WBPaper00002277
- sem-2 (Transcription factor sem-2): WBPaper00038130
